dendritic transport of messenger ribonucleoprotein complex
Mus musculus, Gene Ontology annotations

The directed movement of a messenger ribonucleoprotein complex along microtubules in nerve cell dendrites.

Identifier: GO:0098963
Synonyms: dendritic transport of mRNA RNP complex
Parent terms: is a dendritic transport
Aspect: biological process
Evidence codes: IDA direct assay; IMP mutant phenotype

Genes annotated directly (4):
- Hnrnpu (heterogeneous nuclear ribonucleoprotein U): involved in, IDA (occurs in hippocampal formation) PMID:15312650; IMP (occurs in hippocampal formation) PMID:15312650
- Pura (purine rich element binding protein A): involved in, IDA (occurs in hippocampal formation) PMID:15312650; IMP (occurs in hippocampal formation) PMID:15312650
- Sfpq (splicing factor proline/glutamine rich (polypyrimidine tract binding protein associated)): involved in, IDA (occurs in hippocampal formation) PMID:15312650; IMP (occurs in hippocampal formation) PMID:15312650
- Stau1 (staufen double-stranded RNA binding protein 1): involved in, IDA (occurs in hippocampal formation) PMID:15312650; IMP (occurs in hippocampal formation) PMID:15312650
